Gene list: hsa-miR-548n
Species: Homo sapiens
Database: Harmonizome dataset TargetScan Predicted Conserved microRNA Targets
Description: microRNA 548n. microRNAs (miRNAs) are short (20-24 nt) non-coding RNAs that are involved in post-transcriptional regulation of gene expression in multicellular organisms by affecting both the stability and translation of mRNAs. miRNAs are transcribed by RNA polymerase II as part of capped and polyadenylated primary transcripts (pri-miRNAs) that can be either protein-coding or non-coding. The primary transcript is cleaved by the Drosha ribonuclease III enzyme to produce an approximately 70-nt stem-loop precursor miRNA (pre-miRNA), which is further cleaved by the cytoplasmic Dicer ribonuclease to generate the mature miRNA and antisense miRNA star (miRNA*) products. The mature miRNA is incorporated into a RNA-induced silencing complex (RISC), which recognizes target mRNAs through imperfect base pairing with the miRNA and most commonly results in translational inhibition or destabilization of the target mRNA. The RefSeq represents the predicted microRNA stem-loop. [provided by RefSeq, Sep 2009] (NCBI Entrez Gene Database, 100302152)
Link: http://www.targetscan.org/cgi-bin/targetscan/vert_70/targetscan.cgi?mirg=hsa-miR-548n
Set type: microRNA
Association: target gene-microRNA associations predicted using conserved miRNA seed sequences
Measurement: association by computational motif search

Genes (905):
HEY2 LIF METAP1 NCOA5 SULF1 NEK7 RGS2 TAF2 RIOX2 SNX16 NFKB1 SPACA1 PPARG DPP8 KDM3B KCTD5 SON TCEAL8 RHOT1 PARD3 NCAPD2 ERO1B IFNL1 TDP2 CABCOCO1
INSIG1 ASAP2 NRK DESI2 DIS3 FAM135A STAT5B OTUD5 OTUD1 MAML1 NEBL DYNLT1 KLHL36 OAZ1 SAXO1 TOLLIP ABCA8 RBM26 RAB22A CCNT2 BTC FLT1 ATG16L1 LANCL1 ADAM18
BIVM HMGN2 MED13 ZNF106 CCNB1 ZXDB GPR137B NT5E CPNE1 ACAP2 MMS22L LRIG1 LMBR1 FOXF2 IGSF11 LDLRAD4 NOTCH1 KCNK2 FCGR2B RGS7BP ANKRD10 NIN FAM193B DDIT4 ACSS1
RBFOX2 CPNE8 RARRES1 ANAPC1 ACSL6 MED13L CPEB4 ERCC6L2 TDP1 ETF1 EGR2 PPIL4 HSPE1-MOB4 MOB4 CAAP1 LARP4 BCL2L2 PTPN13 RNF2 LTN1 LRP1B GTF2I PPP6C LMX1A CCNA2
MAST3 XPNPEP3 LACTB CAPN2 OCRL ZMYM3 SEPTIN2 PIAS3 TTC13 NUDT11 ATXN2L PIAS1 TMBIM6 MRPS14 CTNND1 SLC35D1 AHDC1 HERPUD2 PARD6G GATA2 HIVEP2 JADE3 MYO5B CHST15 SP1
HEMGN INSM1 CDC42SE2 C6orf89 PITX2 WDR11 TOX3 NEGR1 GPM6A ABI3BP NECTIN1 NIPA2 CPSF6 GNPTAB INPP5A UBQLN2 CDH17 RESF1 NKTR RELL1 CAV1 SPINK5 HMGCR H3-3A PTPRG
REEP5 GRM5 GRIK2 UBE3C B4GALT6 MIDEAS LYSMD4 ASAP1 HMBOX1 ADAMTS9 DFFB HHEX DLGAP2 ZC3H6 TUT7 TXLNG FAM229B TCF7 INTS13 RAB33B SMAD1 POLR2H CDC42BPB LIN7C IGFBPL1
OSBPL2 E2F4 PPP1R27 MEF2C PPP4R4 BMI1 COMMD3-BMI1 ZC3HAV1L GNA13 ELOA SINHCAF KLF9 ARMCX3 CACNA2D3 SEC61A2 PAIP1 FGF5 TRIQK SNX14 TMEM150A ABCD2 NPAS3 NFATC3 MEGF11 GJC1
PTPN2 ZNF608 KCNK1 FLYWCH2 EMSY AP1S3 ABHD2 ZNF746 EFCAB3 RPGRIP1L RNF44 ACVR1 MAFB LRRC58 WNT5A FOXK1 DMXL1 DMRT1 ERLIN2 SOCS6 BBS10 DSE SIKE1 PDCD6 IPMK
PROSER1 PDGFRB TM4SF1 DYNLT5 GRB10 MEIS2 CHTOP HSF2 C5orf22 HOOK3 MFSD6L YY2 ATOSB PHTF1 LYRM7 EEF1A1 LBH TNC TCF24 RMND5A KHSRP RYBP KRAS SLC30A4 PXDN
PDLIM5 AHSA2P NEDD4L ARL2BP DEPDC4 ETS1 EMC8 HNRNPH3 PARP11 LGI1 ZNF345 N4BP2 MTCL1 NFAT5 MEIS1 ANKRD44 CENPA PROM1 ZDHHC20 SFMBT2 CNR1 HOXB3 PPP1R2 PPP3R1 DCUN1D5
TENT4B BRINP3 CEP19 MYOD1 PARD6B ESCO1 AK4 RIMS1 MAGT1 TM9SF3 NLGN1 RAB39B FOXG1 OTOR FAM76B LRP12 ELAVL3 RACGAP1 CXCL13 CHST14 PLEKHA8 RAPGEF2 IVNS1ABP MARCHF4 ZNF652
IL12B ACTR3 NFYB CDK19 REV3L ZCCHC8 SIX4 ANGEL2 MAP7 NADK CSRNP3 AKAP11 TRPC1 GPR85 PPFIA1 RRAS2 ARL6IP6 MAP4K3 NUDT21 GPD2 OSR1 GALNT1 SERBP1 BCL10 SLC30A5
SPTY2D1 LRP8 CD47 GJA3 TRA2B MYLIP TRAF3IP2 RAPH1 TAF4 CRACD TPBG ARMC8 ATP6V1C1 CCNG2 PPM1L PTBP2 BAGE3 STRBP UBE2B ARID5B BAGE2 ATP1A2 KMT5B BRD3 ELAVL2
YME1L1 CIT CORO1C EMCN FBH1 SMCR8 ADAMTS17 RIMBP2 DOLPP1 RASGEF1A SUOX NCSTN NYAP2 TWF1 DEK ZNF282 NUAK1 ANP32E RSRC2 BCL11A SLC37A3 CDS1 LGR4 TIFAB WWC3
BACH2 PEX11B CHD2 CLEC4D JARID2 ZNF146 KITLG BAX KMT2E SUPT7L SLC7A8 ATRX CXADR CRNKL1 ARHGEF6 NRG1 CTNNB1 ADAT2 RASSF8 BTBD7 KANK4 ARCN1 VPS37A MON2 BARX2
SMCHD1 TMX3 SPINK6 ANKRD11 CSNK1E NKX3-2 FOXP1 ZNF660 PFKM MCCC2 RAB7A LRRC59 APPBP2 RANBP3 PNN CCDC178 SH2D3C ADGRB3 ZDHHC15 SNW1 ATG14 MAB21L1 FUBP1 PCF11 RAI14
SAR1B AFG3L2 CDC42SE1 MGAT4A BTF3L4 SETD1B SLC6A14 BCL2L11 HEATR1 EPDR1 HDX WASF3 CD81 RAB11A DMTF1 ATXN1L SOBP NOVA1 PPP2R5E SIRT5 TMED7 IL11 OCLN NACC2 ATP2B1
EIF4H RAPGEF1 CACNA1B CELSR1 EHF RBPMS ATP11A TANC1 PIK3IP1 PRKD3 ZBTB33 SOX8 S1PR1 EGR3 PTPRN BAGE4 OSBPL11 DIAPH1 BAGE5 SLC71A2 HNRNPAB TLE4 WAPL LHX1 ARX
DNAJA2 CAB39 MAPRE3 NABP1 ZBTB5 FAM117B ZNF740 MAGI2 EPHA5 YIPF2 DMXL2 RBM41 CDK6 ACVR1C FAM193A TP53BP1 TNRC6C SLC4A4 PRKAR2B KMT5A PKIG GMFB P4HB GPR12 RTN1
PRSS23 FZD3 ETV1 PDE4D MICU3 LRBA ATXN2 VTA1 NKD1 SRGAP1 ETNK1 PBRM1 NBEA ATP11C EXPH5 LEPR DNAAF9 ALDH1A3 TASOR BICRAL GABPB1 HCN4 RREB1 FYTTD1 NCOA3
BCLAF1 SLC25A3 MPC2 ZNF618 PSMD5 OPRK1 PAX6 CLINT1 PHTF2 PATL1 LMAN1 USP31 APLF RIPOR2 FARP1 C9orf78 NUP50 ZC3H12B METTL8 FOXD1 OST4 MAGEF1 PTBP3 SMOC1 ROBO2
GOLT1B PPP2CA TBC1D2B THSD7A MYO18A TJP1 MYEF2 DAZAP1 RAB14 LRRFIP1 SPIN4 FOXJ2 DIRAS2 SLC20A1 HIPK2 MAPKBP1 AP4M1 ANAPC16 CLCN5 SENP1 HSBP1 HNF1A KDM6A DNAJC21 GABRG2
KCMF1 CDH6 STK17A DHX32 B3GALT2 XRN1 SCAI YAF2 LRRC42 UBE2I LGI2 XPR1 ABAT ARHGAP20 ADAMTS4 SKI ZDHHC21 OLFM4 FAM168B IRF1 FBXO28 NCBP2 SOX11 SOWAHA KPNA3
XIAP ECT2L EYA1 API5 KLHL28 AGFG1 LHFPL4 MMD DDX3Y NOTCH2 PTBP1 CTDP1 DUSP7 DCUN1D3 CLDN11 ERGIC1 NCOA1 SPRY3 ADAM12 SLC12A5 SLITRK3 MBNL2 MAML3 C11orf58 CD24
FOXP2 MIMS1 NCOR1 CDC14B PAPOLA WDR26 GLIPR2 EIF2AK3 YWHAZ HDAC4 ARIH1 CALML4 CDH13 HNRNPA2B1 WASL OSTM1 PAK5 SRSF12 DENND6A ANKS1A DAB2IP SSBP2 TMCC3 STIMATE SH3BGRL2
SH3GLB1 PKN2 KDM7A SSX2IP ZBTB10 MRPS23 LPP TFDP2 FBXO47 LRATD2 YTHDC1 FOXN3 ZSWIM6 EBF1 SERTAD2 AFDN COX11 GPAM DPH6 RTN3 PDS5A NPLOC4 SHISA9 SNRK MEF2A
SP7 PRRC1 HELZ BEND2 CERT1 SP3 CELF4 GPR137C SKA2 KDM5A PRDM10 SF3B3 HNRNPUL1 LYST PGBD5 TSHZ2 TNKS DDX3X PPP2R2A SLC7A14 NDRG4 SYNCRIP SHISA2 BTG1 TLX3
ZEB2 BANP PPFIBP1 EIF4E3 MAPK1 TRIM33 SOS1 SMG1 PLS3 RPRD1A MRPS25 CELF3 DICER1 YPEL2 KPNA1 ZNF217 DENND1B MTF1 BTRC SFT2D3 YWHAQ NFIB KCNQ5 TAL1 ARK2N
C4orf46 CDK5R1 CUX1 ARHGAP12 ARHGAP26 ZBTB7A CELSR3 STIM2 FAM81A QKI DLG3 SPRED1 USP46 FXR1 RBFOX1 MAST4 ANKIB1 CBLN1 FRS2 ZFHX4 CDK13 DCC SREK1IP1 SCARB2 COQ10B
COMMD2 TMEM87A UBP1 PTCH1 STAG2 TGFBR3 PRRC2B SOX4 MAFG RICTOR ZC3H12C CSNK1G1 ULK2 PJA2 MAF FAM53B IKZF2 SENP5 ANKRD12 FGFR1 GNE TRPS1 ITGAV ADO FBXO32
ASPH KLF13 KCNN3 TMEM135 EPB41L1 MIER1 DYRK2 TMCC1 UBR5 SLAIN2 ATXN7L1 ZEB1 TMEM59L EGFLAM REPS2 KCNMA1 SMAD5 SLC5A3 ZBTB21 FAM120C ELAVL1 SIN3A AKAP7 NHSL1 SMARCA5
MTPAP PPP1R9A NEUROD2 BAZ2A DYNC1LI2 DENND5B MTMR2 SPOPL PCMTD1 STK16 VEZF1 LPIN1 ARID2 CCNY GPCPD1 CCDC88A PKIA TMEM106B SH3PXD2A PRKCA IGF1R ZFAND5 RLIM LEPROT SECISBP2L
PPP1R15B RIC8B RAP2B UNKL KATNAL1 SGPL1 EXOC5 CHIC1 MACC1 TEAD1 USP9X RCOR1 PRTG GATAD2B PCLO SLC1A2 ZBTB34 KLHL15 NUMBL MAP3K3 TRAM2 ONECUT2 ATG7 DCP1A VAPA
ANKRD33B TAOK1 ZBTB44 KLF6 GPM6B EIF5A2 CAMSAP2 HS2ST1 RORA CAMK2D TMTC3 ATXN7 ACVR1B CPEB3 ZCCHC14 HUNK ENAH MTDH CLASP2 TNRC6B MIER3 MSL1 TNS1 TBL1XR1 MAP3K2
RPP14 SHANK2 ABI2 TNPO1 PDK3 SNX30 PWWP2A PAPPA TFEC NOL4L AAK1 STXBP5 CREB1 GK KIAA1549 TENM4 SRCIN1 SMAD4 DUSP3 ZNF470 GAGE1 CNOT6L DCTN5 RALGAPB BPNT2
ARHGAP29 KLF12 ST6GAL2 VPS13C GSK3B
